Disease: autosomal dominant intellectual developmental disorder 30
Species: Danio rerio
Database: Alliance of Genome Resources disease annotations
Description: An autosomal dominant intellectual developmental disorder that has material basis in an autosomal dominant mutation of the ZMYND11 gene on chromosome 10p15.3.
Identifier: DOID:0070060
Synonyms: autosomal dominant intellectual developmental disorder-30 with speech delay and behavioral abnormalities; autosomal dominant intellectual disability 30; autosomal dominant mental retardation 30; autosomal dominant non-syndromic intellectual disability 30; MRD30; ZMYND11-related condition
Parent terms: is a autosomal dominant intellectual developmental disorder
Evidence codes: IEA electronic annotation

Associated genes (1):
- zmynd11 (zinc finger, MYND-type containing 11): implicated via orthology, IEA based on ZMYND11 (Hsa)
